CNNM2
Homo sapiens, Harmonizome dataset Pathway Commons Protein-Protein Interactions

cyclin and CBS domain divalent metal cation transport mediator 2. This gene encodes a member of the ancient conserved domain containing protein family. Members of this protein family contain a cyclin box motif and have structural similarity to the cyclins. The encoded protein may play an important role in magnesium homeostasis by mediating the epithelial transport and renal reabsorption of Mg2+. Mutations in this gene are associated with renal hypomagnesemia. Alternatively spliced transcript variants encoding multiple isoforms have been observed for this gene. [provided by RefSeq, Dec 2011] (NCBI Entrez Gene Database, 54805)

Link: http://www.ncbi.nlm.nih.gov/gene/54805
Set type: interacting protein
Association: protein-protein associations from low-throughput or high-throughput protein-protein interaction data
Measurement: association by data aggregation

Genes (2):
UBC, RYK
